Organism: Homo sapiens
Source: Enrichr library Rare Diseases GeneRIF Gene Lists
Set type: genes associated with a disease
Resource: https://www.ncbi.nlm.nih.gov/gene/about-generif

Genes (10):
- CHRNA1 (cholinergic receptor nicotinic alpha 1 subunit)
- CHRND (cholinergic receptor nicotinic delta subunit)
- COL2A1 (collagen type II alpha 1 chain)
- FLT4 (fms related receptor tyrosine kinase 4)
- GH1 (growth hormone 1)
- MUSK (muscle associated receptor tyrosine kinase)
- PIK3CA (phosphatidylinositol-4,5-bisphosphate 3-kinase catalytic subunit alpha)
- PTPN11 (protein tyrosine phosphatase non-receptor type 11)
- SERPING1 (serpin family G member 1)
- VEGFC (vascular endothelial growth factor C)

Gene set: Cystic hygroma
